Organism: Homo sapiens
Source: ChEA3 tissue library, fibroblast
Content: genes co-expressed with the factor in samples of this tissue

Co-expressed genes (300):
NANOG, ADGRV1, ATCAY, LCK, VASH2, ARHGAP8, CORO2A, SACK1F, GCNT2, ZNF525, FHIP1A, CECR2, WNK3, B3GALT1, ZNF483, RAB11FIP4, TET1, TRIM71, IGF2BP1, GNG4, SALL4, ADD2, ZNF121, ZFP42, GLB1L3,
ZNF850, CXADR, GRID2, CCDC88C, KNOP1, P2RY1, FAM169A, GABRB3, JARID2, ZNF253, TC2N, ARID3B, SALL2, BEND4, LIN28A, PIM2, JMJD1C, RESF1, FHDC1, RP11-255H23.2, USP44, RAB19, ZMYM2, SNRPN, PPP1R16B,
LIN28B, F11R, AASS, PCDH11X, ELAVL2, ZNF813, PKIB, KIF21B, RBM47, PLEKHG4B, ACVR2B, PREX2, ZNF462, EPHA1, PLCXD1, MYO5C, USP28, FZD3, ZNF43, TUNAR, ZNF681, SORL1, MYCN, ESRP1, PRKCQ,
CRIPTO, ZNF732, SINHCAF, H2BC6, CRIP3, CAMKV, ZNF589, CCNB1IP1, B3GAT1, PLEKHH1, TUBB2B, MDN1, GRB7, PIF1, GRK3, ZDHHC22, AIF1L, CALN1, FGFR2, POU2F1, TRIM24, L1TD1, TMEM125, N4BP3, TEX15,
PANK1, ZNF8, SEMA6A, KLKB1, CBLC, RBMX, ZNF738, STRBP, PRKX, ARFGEF3, IL17RD, KCNG3, TERF1, GRTP1, KDF1, DCP2, CA14, BNIP3P9, IQGAP2, PAIP2B, JADE1, POLR3G, ZNF714, MBTD1, VWDE,
RASL11B, CHD7, ZNF814, VRTN, CACNA1B, CCDC141, PHC1, CTD-2561J22.2, CGNL1, CALB1, SEPHS1, HELLS, RIMS4, PROKR1, ZNF826P, ZNF678, AP1M2, CD24, SCG3, PGBD5, HLA-DOA, PCDHA10, DNMT3B, PLA2G3, RP5-862P8.2,
FGFR4, PALD1, IGSF21, PLEKHG6, TESMIN, N4BP2, TTC9, FGF19, COBL, PHF21B, NLRP2, GLDC, ADCY2, PCDHA11, PHLPP1, RNF125, DENND1C, LLGL2, MAP3K9, GPRIN2, CRIPTO3, HOOK1, KDM6A, RALGPS1, UNC13A,
PROM1, NKAIN1, GLS2, RP11-313J2.1, HTR2C, PRDM14, FUT9, CBX2, STK26, SOX13, SLC7A3, TMEM151B, GRM4, IGDCC3, RPL39L, TTYH1, SYT13, FAM220CP, HMGCR, LINC02210, CNMD, ZNF724, SYNE4, MAL2, CRYGEP,
ZNF620, LRATD2, LRIG2, HMGCS1, FLVCR1, ZNF649, CHEK2, BPTF, OCLN, RP11-472F14.4, TRIML2, HTR7, TENT5B, SMPDL3B, GALNT17, RABGAP1L, RP11-701H24.9, NR6A1, SYT6, RDH13, CDH3, RAB39A, IDH1, LRRTM4, TPTEP1,
RCOR2, ENTREP1, ZNF195, HMGB3, ANKRD18CP, MAP7, DRAXIN, ALMS1, PDZD4, ZNF90, SET, ZNF141, RABGGTB, KLHL23, ABHD12B, IGF2BP3, LRRC8B, FAM124A, CERS4, DCAF12L1, TDRP, RYR2, RACK1, EPB41, RCC2,
IGSF9B, DPPA2, PCDHAC1, SLC2A14, PROKR2, HSP90AB1, SPECC1, CTNNA2, PRSS44P, SERINC5, NSUN7, NLN, KLHDC7A, DLGAP1, PCDHA9, ZNF532, ZSCAN10, AQP4, GPR63, KCNK5, SNTG2, PPARGC1B, GRID2IP, TAFA4, TSSC2,
H3C11, GNAL, ATP1A3, MED12L, JPH1, GALNT8, ZBTB44, PACSIN1, ZNF254, IGSF1, DGKK, NLGN4X, PTCD3, CCAR1, SLC39A10, EPCAM, CCDC150, GULP1, LDHB, ZFP14, EPB41L4B, RAB3IP, CHST4, SLFN13, SOX3

Transcription factor: ZSCAN2 (zinc finger and SCAN domain containing 2)
